Factor: Mphosph8 (M-phase phosphoprotein 8)
Species: Mus musculus
Database: ChIP-Atlas target genes
Method: ChIP-seq peaks within 1 kb of the transcription start site, averaged over public experiments; at most 1,000 genes are listed

Genes ranked by mean peak score (1000):
Sfi1, Plagl1, Sspn, Eapp, Usp29, Peg3, Asmt, Erdr1x, Gtf3c6, Tex14, Zc3h10, Ilf2, Poldip3, Dux, H3c6, H2bc4, H2ac6, Meiosin, Rpl41, Fkbp6, H3c15, H3c14, H2ac19, H2ac18, 1810009A15Rik,
Smarca5, Knl1, Alyref2, H1f2, Prmt5, Tia1, Kbtbd6, Rdm1, Akap19, Rnase4, Ang, Hdac2, Cldn34c1, Ctnna3, Ciart, Mettl26, Snurf, Snrpn, Top1, Ccdc194, H4f16, Mynn, Zbtb37, Actg1, Gramd2a,
Gm3667, Smarcc2, Kbtbd7, H3c7, Snapc5, H1f3, Inpp5f, Gm2237, Fbxo31, Polg, Stag3, Gpc2, H3c3, H2bc24, H2bc23, H2ac24, H2ac23, Grcc10, Retreg2, Cnppd1, Dapk3, Ttc17, B4gat1, Fmc1, Eddm13,
Ndufs7, H2bc18, Rab11a, Ddx4, Trim41, H2bc12, H2ac12, Impact, Tti2, H3c13, Micu2, Mest, H2bc8, H2ac8, Rgs20, Agbl5, Btn1a1, H4c12, H3c10, Abcc12, Stk31, Mobp, H4c18, Lta4h, H3c2,
Mtf2, Rpe, Clcn4, Rgcc, Bglap3, H4c8, B3galt4, H1f0, Dnajb14, Tdrkh, H2bc22, H2ac22, Spata22, H4c9, Dynlt2a2, Dynlt2a3, H4c17, Zfp991, H4c11, H1f1, Zyg11a, Rps20, Nat8f2, Aloxe3, Serf1,
Plekhg4, Atf4, Plekhg2, Ermardl2, Gm13276, H1f5, E2f6, H3c11, Tcte3, Ndufaf3, 2610042L04Rik, Tex19.1, Pnpla1, Wbp4, Elf1, Acp6, Rps11, Ermardl1, Ccdc107, Fut2b, H2ac4, Rrs1, Exd1, Chp1, Tex12,
Polr3e, Cyb5r1, Tmprss12, H4c3, Fscn2, H2bc6, Polr2a, Zfp280d, Fut8, Mllt6, Wnt8a, Gpcpd1, Tmem64, Zfp984, Gm3739, Spp1, Upp1, Gm3173, Pdxp, Psmb3, Cetn3, Ppp6r3, H2bc15, H2ac15, H1f4,
Obi1, Rbm46, Cops7a, H3c8, Dhrs13, Gm13285, H4c4, H2bc3, H4c14, H2ax, Sacm1l, Slc33a1, Zfp790, Slc39a14, H4c1, Hormad1, Ptpdc1, Arl15, Slc35f2, Papolb, Mios, Mael, H3c4, Rps29, Med16,
Ttc32, Trim44, H2bc21, H2ac21, H2ac20, Gid8, Dido1, Vim, Hmgn2, Eif2b5, Slc60a2b, H2bc14, Gm13287, H2bc9, Fam185a, Ccdc146, Lmln, Gm3752, Hspa8, Dnah8, Susd1, Zfyve16, Auh, Cops8, Rpl36,
Phf10, Kbtbd12, Zfp958, Mllt1, Mga, Snx10, Stpg2, Akna, Kdm3a, Zfp996, H2bc13, H2ac13, Zcwpw2, Azi2, Nat10, Ecpas, Trim80, Rae1, Msh4, Gm13275, Boll, Mov10l1, Parp2, Eif5a2, Ilkap,
H2-T24, Zfp268, Fam174b, Dazl, Ska1, Tsnax, Zkscan2, Togaram1, Tektip1, Lama5, Klkb1, Ppp2r5a, Zfp94, Cyp21a1, Cnpy1, Amdhd2, Phf7, Bap1, Wiz, H3c1, Timmdc1, Slc25a31, Acad9, Rif1, Cdx1,
Mars2, Slc3a2, Zcwpw1, Ppp1r10, Kmt2a, Kcnb1, Gm10406, Smap1, Cfap418, Macc1, Eif4e1b, Slc25a1, Ercc6, Gtf2f2, H2bc11, H2ac11, Trmt10c, Eci1, H2bc7, H2ac7, Zfp609, Spmap1, Cdk6, Mymx, Gas2,
Fzd3, Fancf, Sycp1, Zscan10, Rap1gds1, Pfn1, Fitm2, Ddx43, Catsper3, Smc1b, Mesp2, Lpar1, Otud6b, Iho1, Sft2d3, Rnf212b, Gpr176, Dhx32, Klk1, Igf2r, Gorasp2, Polg2, Zdhhc23, Rps7, Mettl13,
Lysmd2, Ifnz, Klhl28, Dnajb3, Spint1, Pfn4, Neto2, Ppp1r3d, Fam217b, Rbpj, Als2, BC031181, H4c2, Mycbp2, Secisbp2, Gm3636, H4c6, Dtd2, Zfp385b, Tdrd12, Sycp3, Pthlh, Mfsd1, Pex39, 4930447C04Rik,
Usp31, Tlk2, Chmp2a, Ubfd1, Ears2, St3gal5, Dut, Tmsb10, Pnldc1, Gpx1, Dpy19l4, Gm13290, Gm13289, Ermard, Hspa4l, Cyp2t4, Xtbd1, Exoc2, Pts, Prmt3, Fbxo15, Adprs, Edc4, Zfp60, Pom121,
Fyco1, Them4, Sox2, Cntln, Hjurp, A730008H23Rik, Shcbp1l, Birc6, Tarbp1, Gcn1, Fam178b, Eid1, Atf7ip, Rasef, Clptm1l, Rbmxl2, Med31, 4930563E22Rik, Uhmk1, Wsb2, Gm3411, Cox20, Thoc1, Hnrnpa0, Trim61,
Trim60, Dst, Bend6, Sfmbt1, Ube3d, Otx2, Ctnnd1, Btbd18, Trmo, Rasgrp2, Igfbp3, Calhm6, Sgo2b, Paqr9, Meiob, Haus4, Znrf1, Prrg4, Zfp672, Mrs2, Rubcn, Fyttd1, Sycp2, Fam227b, Dtwd1,
Rybp, Rnaset2b, Rnaset2a, Dusp2, Rex1bd, Wdr17, Chmp7, Gjc1, Polr3a, Cdkn2c, Ccdc158, Arhgap11a, Ubqln1, Capn10, Rnf145, Rapgef1, Tram1l1, Hsph1, Rpl15, Nkiras1, Jag2, Hoxd1, Etaa1, Nap1l5, Maz,
Etl4, Pdf, Slc5a5, Nbea, Wrnip1, Rbm14, Ptprs, Gm21992, Xpnpep3, St13, Pramel17, Map2k7, B3gnt9, Nr1d2, Impdh2, Gm5784, Npas4, Slc12a9, Mapk4, Zbtb18, Rnf225, Dpy30, Rprm, Btbd8, Rhobtb3,
Lrrc58, Esyt2, Plekhf1, Perp, Sema4b, Cyp2u1, Selenot, Rabl6, Pcbd2, Stxbp6, Syce1, Phtf1, Zpbp, Slc39a2, Tpst1, Serpinb1c, Zfp202, Them6, Phc1, Desi2, Syt7, Galnt2, Gpat2, Ccnb1ip1, Prickle1,
Dmtn, Sumf2, Camta1, Slc7a3, Arhgap28, Zfp800, Ldah, Vcpkmt, Grin2d, Pm20d2, Lipo2, Znfx1, Odc1, Olig1, Man2a2, Dbr1, Nup205, Synm, Prkar2b, Hps3, Zfp119a, Stag1, Btbd9, H1f7, Capn7,
Bcap29, A430005L14Rik, Zbtb40, Xkr7, Trim28, Ntsr2, Mtg1, Gpbp1, Sec63, Dlgap2, Dennd6b, Asph, Ddah1, Ripk4, Cpe, Fbxl3, Herc2, Tusc1, Snai3, Mat2a, Slc1a4, Cebpb, Pnp, Spata31e2, Iqsec3,
Elovl2, Cdv3, Ubr5, Snx16, Rasd2, Mesd, Cpsf1, Reep4, Itfg2, C2cd5, Pdzrn3, Wdr41, Dapk2, Cep78, Aip, Akirin2, Rnf138, Mterf1b, Marchf8, Macrod2, H2ac10, Ccdc88a, Ppm1a, Hemk2, Hspe1,
Hspd1, Bfsp1, Phf20, Pfkfb3, Lrp3, Cep126, Vps16, Urgcp, Tssc4, Pced1a, Hps5, Gtf2h1, Crtap, Qsox2, Naprt, Tbl1xr1, Slc25a25, Naif1, Myo5a, Sox30, Wdr4, Otud1, Dynll2, Dipk2a, Cmc1,
Cdh24, Pcmtd1, Gm3264, Akap11, Pdcl, Ksr2, Ep400, Elovl6, Nudt15, Me2, Rnf182, Elmo3, Ccdc97, Ttc14, Igsf11, Fbxl5, Lrrc8b, Carm1, Nefh, Mob4, Klhl7, Hipk3, B3glct, Ap1b1, Tmed3,
Rnf130, Pgcka1, Pdia5, Clcn3, Cep63, Cdca7l, Anapc13, Lipt2, Ccnj, Abca3, Abca17, Kif2a, Zfp433, Tada2b, Gm32687, Esco1, Cfap184, Gnai1, Eps15, Dop1a, Ces2h, Taf4b, Slc25a15, Piezo1, Mthfd2l,
Ggact, Acot2, Uba6, Epm2a, Depdc7, Trpc4ap, Zfp882, Zbtb44, Rpp25, Crebzf, Sac3d1, Zfp143, E030030I06Rik, Cpeb1, Tpbgl, Ulk2, Oxsm, Ngly1, Scfd1, Ermp1, Prdm2, Zp3, Dynll1, Focad, Sack1e,
Calm3, Dtd1, Man1b1, H2al1k, Cstf1, Aurka, Ahcyl1, Rpp14, Mrpl39, Htd2, Dnajc25, Mrps18b, Ier2, Atxn7, Acot6, Sugct, Mplkip, Med4, Ndufa9, Fbxo21, Zfp518a, Tomm5, Rassf8, Nup58, Fbxl21,
Arl6ip1, Slc6a7, Pdik1l, Ccdc85c, Ankrd37, Get1, Zfp738, Surf6, Chrna7, Apc2, Usp12, Setdb1, Usp47, Usp13, Zfyve9, Tom1l1, Rcn2, Washc4, Nras, Atg7, Uri1, Notch2, Fip1l1, Rcvrn, Rabgap1,
Mindy2, Ube3c, Asb8, Smim14, Rmi2, Pemt, Eps8l1, Cxxc4, Hint3, Plod2, Nomo1, Gtf2ird2, Fancl, Adamts14, Rxylt1, Plxnd1, Cacnb2, Zfp729a, Rps15a, Opa1, Mrm1, Gpam, Cep295, Fam163b, Kifap3,
Adap1, Ubb, Tbx3, Tedc2, Mthfd2, Idh1, Fzd2, Zfp978, Zdhhc3, Exosc7, Cux2, Chek1, Gtf2a1, E2f5, Pmaip1, Med6, Trim7, Sap25, Rrm1, Mtx2, Mepce, Ganab, Atp5mj, Spdya, Fbxo33,
Fam174c, Errfi1, Cpsf4l, Sft2d2, Gm14393, Eif4a1, Psmd3, Vps37a, Tram1, Slc30a1, Cnot7, Stox2, Lrif1, Kdm8, Csrnp1, Tbl1x, Bicc1, Zkscan17, Susd4, Stk3, Phykpl, Nin, Man2c1, Ppp1cb, Heatr5a,
Tut4, Slc15a4, Rab12, Ndufa13, Mnd1, Izumo2, Gm51573, Zfp41, Taf1a, Spred1, Sf3b1, Clasp2, Anapc11, Alyref, Stk38, Ezh2, Zfp985, Zdhhc21, Vps13b, Spo11, Dguok, Cpt1c, Cox16, Atat1, Arsb,
2900026A02Rik, Xpot, Slc35b3, Eef1a1, Tafa5, Scamp3, Ranbp2, Nav2, Dctd, Bcl3, Zfp963, Zfp518b, Repin1, Meaf6, Txndc5, Tesmin, Pbk, Zscan25, Tpm1, Thap4, Smtnl2, Rbsn, Prrt2, Pet117, Kat14,
Hoxb9, Atg4b, Acat1, Zfp959, Tars3, Sil1, Kctd6, 2810459M11Rik, Pcca, Mtln, Klhl32, Grk2, Gm4779, H2-T7, Acyp2, 8030474K03Rik, Trim59, Trappc9, Tfdp1, Rfxap, Lsm6, Kansl1, Hlf, Slx9, Etfrf1,
Cog6, Dnai7, Uhrf2, Tppp, Poc5, Nfatc2, Lamp1, Impdh1, Gpn2, Gng12, Dusp12, Cst3, Cdk20, Cdc73, Avl9, Zc3h8, Ube2q1, Tuft1, Tm7sf3, Spats2l, Siah2, Prodh, Peli1, Dnajc27, Dennd1b,
Cnr1, Bambi, Ttc13, Tcf15, Sh3glb1, Sgsm3, Plcxd1, Pcif1, Nsmce4a, Gmeb2, Fyn, Dock9, Dnajc13, Dennd1a, Arv1, Zfp386, Rnf139, Osgin2, Sec24d, Rsrp1, Mrpl23, Gpr135, Dnttip1, Atrn, Trpc1,
Tanc2, Supv3l1, Slc30a5, Rnf212, Ptpn2, Ptar1, Nr0b1, Mrpl12, Kcnd3, Dmxl2, Dffb, Cep104, Cacng2, St6gal2, Slc30a4, Slc22a23, Rgl2, Pcmt1, N4bp2, Hdhd2, U2surp, Rmdn1, Nucks1, Hax1, Gins3,
Ints15, Coprs, Cables2, Tasp1, Ssbp4, Spdye4b, Rbak, Pofut2, Pigq, Parp6, Palb2, Iqch, Ifrd1, Hagh, Gpr25, Fahd1, Ddx47, Dctn5, Cadps2, Aagab, Usp16, Prkar2a, Mkrn3, Gmfb, Eefsec,
Ece1, Atp6v0d1, Atp11b, Aebp2, Yipf2, Timm29, Slc4a2, Sgo1, Paip2, Lnpep, Krr1, Gdf1, Fnip1, Chn1, Syt12, Rsad1, Rras2, Rnls, Mccc2, Ly6k, Gm11837, Elavl4, Dusp5, Dnaja2, Cln5
